# PKMYT1 (protein kinase, membrane associated tyrosine/threonine 1)

Organism: Homo sapiens
Source: KEA3, HIPPIE library
Content: binding partners from HIPPIE

Interacting proteins (30):
BCL2 CCNA2 CCNB1 CCNB2 CCNE1 CCNE2 CDK1 CDK2 CKS1B CKS2 DPF2 FAM20C IL4R MAPK10 MAPK8 MOS PIN1 PLIN3 PLK1 PPP1CA RNF4 RPS6KA2 RPS6KA3 RPS6KA6 SPINT2
STEAP3 TGOLN2 THOC2 TMEM216 TRIM25
